Ago3
Mus musculus, miEAA, miRTarBase mature

microRNAs (2):
- mmu-miR-15a-5p
- mmu-let-7b-5p
